microRNA set: PLCB2
Species: Homo sapiens
Database: miEAA, miRTarBase mature

microRNAs (2):
- hsa-miR-26b-5p
- hsa-miR-4762-5p
